Gene set: sap30
Organism: Homo sapiens
Source: Harmonizome dataset GeneRIF Biological Term Annotations
Set type: biological term
Association: gene-biological term associations from literature-supported statements describing functions of genes
Measurement: association by literature curation
Sin3A-associated protein, 30kDa. Histone acetylation plays a key role in the regulation of eukaryotic gene expression. Histone acetylation and deacetylation are catalyzed by multisubunit complexes. The protein encoded by this gene is a component of the histone deacetylase complex, which includes SIN3, SAP18, HDAC1, HDAC2, RbAp46, RbAp48, and other polypeptides. This complex is active in deacetylating core histone octamers, but inactive in deacetylating nucleosomal histones. A pseudogene of this gene is located on chromosome 3. [provided by RefSeq, Jul 2008] (NCBI Entrez Gene Database, 8819)

Genes (6):
HDAC1, SAP30, SAP30BP, SAP30L, YY1, ZNF395
